H3K4me3_Colon Smooth Muscle (part 1 of 3)
Homo sapiens, Harmonizome dataset Roadmap Epigenomics Histone Modification Site Profiles

Set type: histone modification site profile
Association: gene-histone modification site profile associations by modification of histone near gene in cell or tissue
Measurement: histone DNA-binding by ChIP-seq

Genes (6504):
LAMTOR5, RB1CC1, VPS16, TTYH2, FHOD3, DTNBP1, SOD1, PGS1, ARL1, LOC440461, TTLL1, SMIM20, ENPP4, MATCAP2, PTK2B, YWHAH, RBAK, TLE6, CASK, RNLS, GPRIN2, WDR55, MIR1284, WDR3, IFTAP,
FAM114A2, SLC9A2, TEX264, GATD3, MSRA, LIMK2, SPIRE2, SLC49A3, SGPP2, SDR39U1, ZMYND10, STIL, PSKH1, AK8, SPATS1, PDCD11, DYDC1, ROBO4, RPL37A, NTPCR, RAB2B, IFT88, SMIM10L2B, PSMG1, UQCRC2,
METTL24, TMED4, PCMTD1, COX7A2, RPPH1, SUV39H2, RRP36, CCZ1B, PRDM16, DMGDH, MIR639, NDUFA7, HNF1A, AKAP10, IKZF4, RELA, ARFGEF2, HSD3B7, ATIC, MIER1, ZNF667, CLIP4, ARPC1A, APBB3, SUMO2,
DRG1, PTPMT1, AP1G2, ARRDC1-AS1, ANKRD18DP, UBE2D1, ELAVL1, TTLL7, BEAN1, PDE1C, FAM167A, POLDIP2, CHTF18, RASSF10, TMEM223, ATM, CCNG2, MFSD6, MSX2P1, H2AC15, PPOX, GALNT5, NFX1, CPAP, SPR,
RFC3, PRKAA1, KNSTRN, KLHL32, SAV1, SLC25A18, CORO2B, PIK3CD, CHAC2, S100B, VASH1, SEMA5B, MEGF11, PRSS12, MARK2P9, SMNDC1, SULF1, IMPACT, RMI2, SLC15A3, EMILIN1, ACTR3C, PON2, HFM1, PIGY,
SSRP1, MRPS24, RAB39A, DYDC2, BANF1, SNORD58A, MIR762, MIR658, POLR1F, METAP1, SOX12, COG4, CEP131, WIPI1, PHF5A, NUSAP1, ZNF428, ATP1A1-AS1, MLNR, FHIT, EHHADH, KMT2A, CXCL5, GOLIM4, GEN1,
NPAS1, TICAM1, ENTPD5, GTF2H2C, STRBP, SF3B5, NIPBL, GPR135, MORN1, PARP15, CCDC63, FAM185A, AS3MT, GOLPH3L, TEX22, SLIRP, SELENOF, NUDT1, ENHO, ABCB8, WARS1, THAP12, PCDHB6, SPOUT1, IFI27L2,
UBE2E2, UBXN8, TMEM106A, GSTT1, SIMC1, TMEM26, PLD3, CPNE2, KDM1B, RHOD, CEP152, KIAA1958, KCMF1, NBAS, DNAJC17, ZNF234, DLX4, SLC7A5P1, ABHD14A-ACY1, SLC25A39, SMAGP, CAP1, NUP88, TMEM150C, ODAD4,
FTSJ3, G6PD, TTC28, CCDC134, DPYSL5, RSPRY1, DNAJC4, PMS2P4, YBX2, COX7C, SLC10A7, NLRP1, ASXL1, ATP8B1, CEP295, ZNF627, MAGI3, EDRF1, HPS1, GGACT, FMN1, ISM2, ZNF451, DHFR2, C17orf75,
RNF181, HDLBP, PHPT1, TEX30, EEF2KMT, PSMC1, IKZF2, MIR3960, IKZF1, PRKAG2, PFDN2, CAMK4, ZBTB40, DKFZp451B082, GATAD2B, FAM78B, MAPK13, MAP3K13, SP2, KIAA1217, GLP2R, FAM20A, ZNF843, ABCA3, ENTPD4,
HSPA9, CASP4, ENPP5, ZNF296, LRRC2, SLC25A46, NTHL1, RSPH3, NUDT2, TAPBPL, ERG28, CUTA, ADAMTSL1, TTC23L, ZBTB41, RIC1, FXYD6-FXYD2, COL4A1, CIMIP2B, IVD, BCAS4, STAC, RASSF7, CEP70, MYSM1,
NALCN, TSNAX-DISC1, CRTC1, H2AC14, RASSF5, ZNF585B, PAQR7, HMG20B, AKR7A2, MCMDC2, UCHL3, C14orf39, MACO1, ZHX1-C8orf76, RASA2, RNF25, GNGT2, KCNJ11, SHMT1, CCDC102B, MIR30D, LOC100288846, PGCKA1, RPL35, IFT54,
MAGEE2, MXD1, ING5, HMOX1, AKR1B1, APRT, RPL36A-HNRNPH2, GGT5, RPAP1, TMEM132E, CIAO2B, RSPH4A, ILF2, HYI, ZSCAN1, PHF20L1, WDR43, H2AC25, SPATA2, CDK7, CYP2R1, ZNF382, LOC554206, ZNF672, FDXR,
ANKRA2, AURKB, C8orf48, DGKD, PEX13, UTP14A, EFS, RANBP10, WNT4, PRDM10, CBFB, NIFK, SMPX, HAND2, RTTN, KBTBD4, MRPS14, NSMCE1, SLC17A5, DSP, LRRC34, RGS5, IP6K2, ZMPSTE24, AK5,
SEC61A2, ADPRM, NPBWR1, LYSET, THAP9, ADAR, EEF1E1, IPMK, SYCP1, SRD5A1, POLB, ADCY6, LOC283683, IRF7, TMSB15A, HBP1, CLU, MYL12A, ZNF788P, ERCC6L2, LOC644656, HEATR6, PICK1, FBF1, RBM4B,
BPHL, NFS1, RFLNA, DAP3, RARG, HCFC2, CTU1, TXNL4B, SLC35G2, ZNF33B, GNRHR2, NUP188, COMMD10, TOP3B, BDNF-AS, RAD51, GABBR2, LOC100133315, BCHE, MED16, TMBIM1, PVT1, ARL5A, PRRC2C, RRP7A,
CARMIL3, UNC119, NRSN1, CD99P1, FHIP1B, PLPP6, QARS, SYCE2, PTENP1, LOC642236, EXOC3-AS1, PODN, PPFIBP2, DCAF12L2, NAXE, ATOSA, AP5M1, PIAS2, ZNF440, MIR3184, RRP15, MCM2, LOC645513, ENTR1, GGCX,
FIBCD1, PPP1R3D, AVPR1B, SEC14L1, HMG20A, MIR4683, TEX9, PEG10, SEC61G, CYB5R5, LINC00028, ZPBP, CC2D1A, TEKT1, SLC25A51, TMEM266, NELFB, STAMBPL1, UTP3, PRTFDC1, ARPP19, XPO5, PLLP, ANKRD18B, CRIP3,
NOPCHAP1, MCCC2, CCT7, GNB1, PTPRS, MRPL55, SNRNP200, SVBP, PURG, ALG10, SMCO4, MKI67, CCDC88A, STOX1, BDP1, MYOM3, CXCL2, DNAJC28, ETFRF1, ZNF367, BMS1, KRT222, EXTL2, APLN, UGGT1,
RHPN1, ATP11A, HMGCR, SNHG15, CDH18, CCDC169, TUBGCP4, ZNF853, ACACA, KCNQ5, ZNF573, GATA4, ZNF506, EPCAM, CSNK1G3, RPL36A, WDR5B, SLC39A11, TNFRSF11B, GALNT17, WBP11, CLDN23, CYBC1, PKHD1L1, FLT3,
LRRTM2, MAD2L1, EXD2, MFAP3L, H19, SCO1, PDCD10, ELMOD2, ZNF800, MCM3, PREX2, DHRS13, ZNF252P-AS1, TXLNB, ZNF718, PLA2G4C, C17orf100, MFSD2B, PRIMA1, CFAP298, SLC25A29, NDUFAF4, OTULINL, HSPE1, SLC25A16,
SLC7A1, TMEM243, NSUN5, TRIM58, PPIL3, PIR, ZDHHC21, NUP62CL, RAD51D, UBE4A, ARHGAP4, SENP7, DPY30, CCDC180, SNORD50A, MT1F, NAMPT, NSUN2, ATAD2, TMEM167A, TMEM177, CDCA5, TRAPPC2L, GABPB2, PRDM8,
DYNC1LI2, UFM1, NIPAL2, CCDC28B, ANKS3, CAPN15, MYBBP1A, PTAR1, SCRIB, HMCN1, HECTD2, TBCE, MSTO2P, LOC100288842, SNORD15A, KAT2B, RBM19, SSH3, TRIM3, SLC31A1, MT1DP, RAD52, ZNF674, SLC2A13, LRRC36,
ZMAT1, RNF43, C1QBP, NFATC2, ASXL3, PRDM2, TAF9B, DAB1, TOR4A, MIB2, WDR25, ASCC2, CFAP47, UBTD2, DRD1, DPM3, CIMAP1C, NYAP1, SLITRK6, ZNF333, SCAND1, MIR3175, SEC24A, CDK20, CDPF1,
DYNC2LI1, FASTKD2, WHAMMP3, FAM3B, CAPN5, MDFI, ERO1B, ABHD3, CCDC171, KLHL36, CTXN1, PQBP1, ASXL2, COXFA4L3, NWD1, DUSP11, GATB, SNAI3, SNRPF, FLJ30679, LOC148709, HSF1, C22orf23, CCNK, PAK6-AS1,
KCTD21, DMD, TFIP11, PEPD, GPALPP1, MYH10, DBNL, ANKRD34B, HCFC1, SCN1B, HDAC1, HSPA14, ZFP64, PIGH, PPP1R7, ZNF682, CYFIP1, POLR1H, ATXN10, DNAAF5, FBXO3, CMPK1, PINK1, DDO, CDK11B,
RBM18, PRKCZ, CCDC181, MEST, AP3S1, MESP2, HNRNPA1L2, CDKL3, TMT1B, TAF1A, OXNAD1, RMC1, CLTB, THUMPD2, SHISAL2A, RAD9A, USP2, ZNF600, ZNF691, SMPD3, ARID5B, HASPIN, TADA3, RAD17, UBAP1,
ALKBH6, COQ8A, RPS23, INAFM1, LY75-CD302, MTRF1L, GALNT10, ACO1, NCDN, PAPSS1, USP34, TNFRSF19, ZNF420, PRPF38A, RAB33B, DCDC1, ANKRD42, ECE2, ZNF286A, ZNF628, ZDHHC4, APEX1, DGAT2, STK26, SNED1,
FBXO25, COPS9, NAA40, ZCRB1, TPGS2, PCOTH, ARAP3, HERC3, FGGY, CENPN, MIR3131, PSMC5, COPS8, RSPH1, SLC19A1, HELZ2, LRRC71, EPHB6, C5orf34, KCNA5, MIR3147, RNF114, SNX30, HDAC11, NT5C3B,
MPV17, HSD17B7, ITGAV, CLSPN, SHROOM2, SRPRA, BEX2, NACAD, PPARGC1A, FBLL1, FOXJ1, FIG4, ACADS, SPATA33, SEC23A, LRRC49, PPP2R1B, SMYD3, CCDC163, RELCH, FAM229B, CCDC140, BAD, ABCB7, SEPTIN10,
RANBP2, HIP1, HEXIM1, MIR4754, DUS1L, CCNI2, AP2A2, KATNAL2, PDHB, TM9SF1, GMCL1, ZNF484, ZSCAN18, SGK1, D2HGDH, C2CD4C, MICU2, AGO3, BGN, ALDH1B1, HBM, SNRPD2, WBP2NL, FANCL, THAP10,
MRPL11, GPR162, SETD3, OTX1, CDKN2B-AS1, LGALSL, MTERF2, TOP2B, PPFIA2, ATP5PF, LAMC2, PAQR3, ARC, CFL1P1, SAR1A, NLK, RHOBTB1, ANKRD20A5P, ELOVL3, SGF29, CIBAR1-DT, DNAJC11, EXOSC5, HDAC3, TMEM134,
OCIAD2, MSX2, ZBTB21, SLIRP-OT1, LIMK1, CFAP221, ZNF763, CRTAP, TMEFF2, FANCG, CCNB1, TSSK6, EDEM2, RELL2, IRAG1-AS1, CFAP410, ACTR2, HSD52, CLYBL, ADRA1D, EPRS1, SNORD61, TLR3, DHRS4L2, EEF1DP3,
LLGL2, NPY4R, GARRE1, SLC6A20, DENND2C, RASD2, G2E3, FAM20B, PMF1, COQ2, PCYOX1L, PITPNC1, GMPPA, SLC22A3, DPP7, MAST2, CERS5, SETD5, CDK1, PPP3CA-DT, GTSE1-DT, RNF212, HSPE1-MOB4, RYR2, GLO1,
NME7, TCAIM, TUT1, MRPL9, TOMM22, MRPL1, FAN1, MAP4K2, BTBD10, VAMP4, KIAA0232, ABI3BP, PEX11G, TRIM56, NPRL3, DAGLB, CERCAM, ZNF829, NID2, GPRC5B, NOP14, CNPY4, RAVER1, UTP6, WASHC5,
DUSP12, ZNF358, CEP43, ZIK1, LOC257396, HMSD, GUCY1A2, DCUN1D5, ZNF790, AP1S2, DNAJB9, FHOD1, HDHD5-AS1, MMP25, PRDM5, MARVELD1, PRRG4, KIF20A, IFI44, RAET1G, NUBPL, SARS2, LOC284023, GDF10, SERTAD4-AS1,
PDHX, NAA50, ZNF468, KCNJ10, ZC3H12C, MED20, DUSP2, UBXN2A, FGFR1OP2, METAP1D, RBP1, TYK2, BLNK, RCBTB2, MARVELD2, CPNE8, GAS2, STARD5, SNRNP48, DERL2, USP53, NANOS1, RPP25L, ANKEF1, UBE2D3,
PRXL2A, MAN2B2, VMA12, GLT8D1, DDX41, NAF1, SLC12A5, FAM149B1, GK, KCNK15, CCDC39, ATP5MC3, STK33, ZIC1, ADGRL1, UQCC2, NUP210L, NPHP3-ACAD11, CLP1, ZNF563, DUT, LYRM4, F2R, OSTF1, ETV5,
COMMD9, UBE2Q2P1, ZNF37BP, LOC100505622, TBX20, SNORD28, ZNF248, CABCOCO1, DENND5A, KLRG2, ERVK13-1, ERICH6B, MYEF2, PSMD4, CSTF2, ZXDA, DTD2, SNRNP27, STYK1, CTSF, NINL, PAIP2B, ATP5MC2, C3, PRICKLE4,
ZNF883, FCF1, PIBF1, MIR589, STYXL1, FZD8, DCTN6, TCTN1, SLC35D3, DCAKD, ALDH16A1, NEK2, TUBA1C, DENND4A, MPHOSPH10, RPS2P32, CDT1, CPSF7, C1GALT1C1, SELENOI, GRAMD2A, CHRNA5, CHCHD2, QPCTL, ABCC4,
TMEM120A, ACAD11, RNF166, EFCAB10, BLTP2, TUBB4A, RWDD4, LINS1, HACL1, PDGFA, MED30, EIF2A, CFAP58, FBXO2, MLF1, SSBP2, ZNF671, GMFB, SRSF12, NPY5R, B3GLCT, SEC61B, KLHL13, TPX2, SLC39A14,
ZSCAN25, APBA1, CA13, NEU3, DDX12P, DTL, TCEAL4, EAF1, MIB1, RTN4RL1, THOC3, MICU3, TMEM80, RHBDD2, DOCK5, TNKS, CYP2S1, CDK5RAP2, PPAT, MBTPS1, MZT2B, SV2B, ZNF302, UBL7, CASC15,
PARPBP, ZNF195, LYRM2, SPIN2B, TACR3, GLRA3, FSD1L, MAPK11, TECPR1, MAP2K1, CIMIP2C, ARID3B, GUSBP1, STX16-NPEPL1, PGAP6, TAB2, GLA, EIF4A3, DNASE1L1, LZTFL1, KPNB1, CCNB2, SRCAP, CCNJL, ATP5PO,
PKD2L2, ENTPD3, SNORD54, MSMO1, SLC26A6, SMARCE1, DNTTIP2, SLU7, NUP133, BRPF1, IGF2BP2, PLEKHM1P1, PLXNA4, COMMD4, TMX2-CTNND1, RCBTB1, FAIM, CAPS2, MRPL12, POLA1, NUP210, RNASEH1, INTS7, GRIA2, RAB3B,
YRDC, RFESD, GALNT3, NLRX1, GGN, FARS2, H2BC5, GLDC, METTL26, CGNL1, SEPTIN7P9, TUBG2, CCNF, TBC1D31, ENPP1, TOGARAM2, PLPBP, CLTC, EMC1, DENND6B, DOLPP1, SUMF2, RNF167, NRBP2, CYB5D1,
PIP5KL1, EXOC3, BNIP3L, ADNP2, IRS4, ZNF280B, RAMAC, RND2, CYB561D2, ETNK2, C1orf115, NF1, DEUP1, RCOR3, ABHD6, TMEM216, CDC37, C12orf60, DECR2, SEC22A, SUMO3, SPCS1, GRIP1, TSPAN19, SAYSD1,
PCDHGB1, CIDECP1, TRIM59, FGD6, PLCB2, TRMT11, RACGAP1, SNW1, LOC728752, UTP20, KMT5C, TUBE1, SEC16A, ADGRG6, DPH7, KRABD4, RAB24, CLTCL1, DCTN4, MEOX2, C19orf48P, CTHRC1, PIK3CA, PSMC6, MED18,
AKR1E2, LOC284798, RMP64, GFM2, B3GAT2, ATP8B3, CAPZA1, ASB7, DNMBP-AS1, HSBP1L1, UNC13B, CDC26, MCOLN3, SBK1, PRMT1, GPX1, TMEM132A, FAM156A, LIMS2, ADAMTS2, ZNF653, MYO1E, ABCA5, EXO5, DLG2,
DUOXA1, TMIE, SMDT1, MED27, WBP2, ZDHHC14, COG1, DDIT3, SLC16A5, DZIP3, BLM, OIP5, RRP12, SLC25A48, UXT, MRPL39, SPRY3, CIZ1, TRAPPC11, MRFAP1, ASCC3, KCNAB2, BRF1, TEFM, LDLRAP1,
ISL1, STRN, ACSF3, SLC35D2, DNAI3, OPLAH, ASB8, SLC25A44, MMP19, TANK, SHISA4, STX16, C19orf44, ATG4A, TAF12, MLPH, DZANK1, NCAPH2, FAM234B, MIR2682, SLC9A7P1, STX3, MIEF1, MAP2, SPA17,
WNT10A, MCTP1, LOC643542, NFYA, NOA1, MEX3B, NKIRAS1, RTCB, SSH2, MALT1, UPP1, COPS2, ADORA1, ZNF660, OSTC, LKAAEAR1, ZIC3, ASB16-AS1, ACP2, MACROD1, DGKI, ENSA, COX10, BET1L, GIN1,
CYB5R2, CA3, SNPH, C16orf95, AP4E1, MITD1, SNX2, INTS13, DERL3, NPFFR2, LOC100240735, ZNHIT6, CR1L, PRORSD1P, GTF3C5, STX17, HOOK1, PSMA4, LOC100287036, ARL2BP, KLHL2, GMPPB, UCHL1, STEAP3, SHCBP1,
ABT1, ST7-OT4, RAX, CACNA1G, FXYD3, SUPV3L1, H3C7, NR2F6, YIPF2, ERMARD, DHX35, CARD10, ECI2, RBBP5, TOMM5, FUBP1, ZNF346, CHMP1A, NEU1, RASL12, CENPO, MIGA2, MARCHF5, PNMA2, CEP19,
STXBP4, JMJD1C, LMNTD1, DYM, KL, MDGA2, AIF1L, ZNF99, ATG2A, SYT9, SPATA4, EMC8, LGALS17A, CLIP3, TYW3, MED19, SLC35E3, LOC100505715, FAM86HP, EXOSC4, CAD, LINC01465, CHRNA7, BCCIP, THAP7-AS1,
TBCEL, SLC19A3, APTX, PEX39, INTS14, DET1, RNF169, ESPL1, INTS15, GALNT11, CCT6A, FOXA1, IFT74, KIAA1586, CRIPT, TM7SF2, ATF1, GNG7, PCK2, PHF13, SCAP, PCDHB12, MINDY3, ARVCF, GBP1P1,
LOC648987, ATG4D, SMIM26, DDX39A, NOP2, ZDHHC6, ZNF876P, TATDN3, SRBD1, AHI1, SLITRK2, FADS3, CA7, NDUFB11, PUDP, AP1S3, MRPS2, ZNF613, CCT4, CEP78, PGBD4, ROBO2, CCDC14, NME9, KCNJ4,
PDZD11, RPP25, COX6A1, FAM216A, ARG2, SDSL, MTERF1, DTWD1, RBFA, SMARCD3, HTR6, MIR615, CIT, RLIM, GTF2E1, GINS1, TAF2, DUS4L, PNPT1, PDE7B, LIPG, EPC1, FAF2, PPP2R3B, SEPTIN8,
FUBP3, LRP3, SPDYA, SP110, ZSCAN21, IMMP1L, PSMD14, TMEM143, PRRT4, SNX5, POMGNT2, UBE2G2, GNPDA2, MRPL45, VPS26C, PJA2, NUCB1, N4BP2L1, CA4, CHRDL2, COTL1, LOC399815, DCAF1, ALG6, PDCD6,
SLC30A3, METTL3, BCAS2, EIF4ENIF1, ZNF252P, HRCT1, ZNF224, PDE1B, ERBB4, RBM48, CR1, MAGI2-AS3, NAGPA, NANP, LIMCH1, SFR1, PHB1, INSR, MRTO4, DICER1, GDAP2, ALAS1, SCARNA16, NRIP3, DYNC1LI1,
CPLANE1, PJVK, RTRAF, PRDM14, KATNB1, EPC2, PACSIN3, SLC20A2, AMER1, UBA6, PPIEL, HRH1, DOC2B, ARSI, CAPRIN2, BCKDHA, SLC27A1, ZFYVE9, RABGEF1, PKN2, MAPKAPK5, CHM, NEK4, DCAF4, TMEM183BP,
PYCR1, WDR4, CRTAC1, ATP6AP1, GTF2F2, OPA3, MAF1, DSN1, NPR2, SLC7A10, UBE2J1, MCTS1, SLC9A6, FOXF2, KRABD5, RABL2A, HS3ST1, HAX1, WDR17, KLC1, IFT27, CEP97, WAPL, CYP4V2, CLPTM1L,
ZWINT, ASB3, TANGO6, MVK, AP3B2, ALKAL1, LOC100128164, PPP1R26, PDE4D, KREMEN2, MRPL18, LINC00574, TOM1L1, LDOC1, SCAMP1, ZNF579, CRYZ, OSGIN2, TVP23B, TBXA2R, SERGEF, VPS37D, CASKIN2, ERICH6, HPDL,
MAPKAP1, MAB21L1, STAC2, ZNF143, MMAA, TROAP, SHOC2, LACC1, SUOX, SNF8, SPTB, PAQR4, LRFN5, CFAP263, NIPSNAP3A, FER1L5, ISY1, CCDC77, GSTZ1, EXTL1, MFAP3, ZFYVE27, C2orf42, PGAP1, CRACR2A,
PKP1, MAP3K20, TRAPPC5, ERI1, PHAF1, TM6SF1, CFAP44, EIF2S3, ZNF773, PFN2, BAALC-AS2, ELP3, SMU1, MSI1, LIPT1, RPL26L1, ANKS1B, HERC5, ALG1, ZNF7, SLC16A10, B3GALT2, ZDHHC23, RAB11A, ANAPC11,
RCL1, MIRLET7I, E2F5, MAVS, B3GALT6, ZNF23, DNAJA3, SLC25A33, RELN, COPB1, B4GALNT3, FAM81A, PSME1, ZNF77, ZNF561, DNAH10, ISY1-RAB43, ADGRV1, PDGFRB, FRA10AC1, RPUSD1, CPQ, COL4A3, BUD31, ELMOD1,
TP53BP1, AGT, ZNF701, PXDNL, RBM11, DNA2, PCP4L1, ICMT, UQCC1, DIPK1C, TRPV4, RPF1, ZNF774, LOC100287944, B3GALNT2, KIF14, CRPPA, PKN1, ADCK5, ZDHHC15, DIS3L2, EPHA4, SLC35G1, ARRDC2, PACRGL,
GNG8, POC1A, RASL11B, GNAL, FBXL18, TMSB4X, MAN2C1, ZNF629, RWDD2A, GPATCH3, GXYLT2, NUP50, SEC63, HOXA10-HOXA9, SLC67A2, OLMALINC, GAA, GPR50, UBN1, C2CD3, NOL11, TMEM230, LRWD1, DHRS7, NSMCE2,
AGBL3, TRMT2A, SNRPA1, LYRM7, ADAMTS14, PRMT5, STK11IP, RPL23AP7, IRF6, SAMD14, GDF5, SMIM10L2A, SLC35F5, BTD, ZNF525, TOMM40L, SAR1B, TMEM176A, PRRT3, ZDHHC12, HLA-L, GSDMD, PLK4, PYROXD2, MYLK,
SIRT2, MTMR1, ZNF345, CENPBD1P, FAM66C, ILF3, FAM201A, MRPL52, COPS3, CHPT1, AKIRIN1, KCNK3, ANKRD54, BCS1L, ZNF878, ADAMTS17, MOCS2, ISCA2, THBD, SLC43A1, STRIP2, MPLKIP, IQCB1, APOC1, ZNF488,
LOXL3, URB1, SLC7A6, TMEM192, ZNF473, IDH3G, ADGB, CCDC157, KDELR3, PSD3, ZBTB6, SDCCAG8, RIOK1, NOX5, ADAMTS3, IL17D, TIMM23, TBC1D2, GPRC5C, KIF26A, NOL7, ESRRG, MIR3656, LOC100268168, NUDT6,
TOM1L2, MIF4GD, DAW1, SHARPIN, POLR3F, PROK2, CORO6, CDKN2D, PARP14, SEZ6L, TMEM208, EYA1, IFT172, ZNF483, OAS1, ZSWIM1, ATP6AP2, CASP12, GMDS, PSMD2, TASOR2, MMP2, B3GALT5-AS1, RIMS3, ZNF404,
PALB2, DIAPH3, GSTA4, MTA3, CECR7, FGF18, SLC39A3, LINC00111, DNAJA1, ZFYVE16, POLR3D, NUDT13, ZNF616, SMC6, GPHRB, SEMA7A, SGPL1, ING4, DUOX1, SNRNP25, GIPC1, SLC38A11, EXT2, COXFA4L2, DDX54,
PRC1, RUNDC1, HLCS, SSB, EMC4, RELB, TIGD3, PPP1R42, OPA1, MTHFD1, MROH8, CA8, MDH2, MIR4482, RSPO3, STAG3L2, TMEM87A, IAH1, MTCH2, COG3, CREG1, UCK1, PLIN4, VAV2, GCLM,
FNTA, MYH14, MGAT4A, C5orf52, ZNF529, COL7A1, CNKSR2, SLC26A7, P2RX4, ZNF599, ZNF486, EFCAB6, PSPH, MAP2K5, SLC26A2, BEX5, UTP15, TEC, HAT1, SRRM1, RPS3A, ELAC2, LINC00467, TLCD3A, SNX1,
ENPP2, EIF2B1, RPL12, ATP6V0D1, SEC22C, GPR157, ACO2, ADAT2, SMIM10, PGLS, SHTN1, RNASE4, TUBB2A, RING1, PASK, ALX1, UBALD1, RABEPK, PLOD3, PCLAF, PRSS35, SPPL2A, ADAM15, HNRNPA1P10, VAT1L,
TNRC6B, DLEU1, AP1B1, PLD1, INMT, CMTM5, TTC33, AAR2, ACOT1, STX1B, ZFYVE21, RFX5, PPP1R13B, TTPAL, NACC1, SYN1, TRMT1L, UIMC1, CCRL2, DBF4, NKRF, NEFL, ROMO1, BST1, PRPF18,
ZNF592, PTRH1, SPOCK3, ITGB8, OSGEP, SCML2, FRZB, SERHL, SCN3B, NDUFAF6, PPP4R1L, DPP3, PPP6R1, ENO4, SLC30A1, POPDC3, LOC100289561, GHR, RAB26, DOCK8-AS1, ZNF17, ZNF780A, BRCA1, VSIG10, DYNLRB1,
INSM2, BRWD1, PGAP3, LINC00240, HMGB3, ENTPD7, PPIL6, APOD, CISD2, MPC1, RPL24, NOP16, FGF12, ENGASE, PNPLA3, STAR, HSCB, TMEM59, NPHP3-AS1, COMMD2, PAXIP1, SYNC, MRPL2, FOXO4, SLC35A3,
LOC375196, METTL18, CLUHP3, GFM1, NICN1, ETF1, FBXO38, MPZL3, DOLK, ANP32A-IT1, SETD6, CDH2, DEDD, CERS6, MAGEL2, DNAH6, PANX1, TMEM221, STON1, CFAP53, STK16, COMMD8, ELP4, USF3, MAZ,
SLC5A6, SLC25A19, ARMC3, ACOT11, MAP3K21, TNFSF10, SPATA2L, CYP2J2, KATNIP, MYCBP, AFDN, TMEM45A, GBGT1, TFPT, MTARC1, COMMD3, RFC1, DESI1, DNAH8, BRD8, TSPYL3, NHLRC1, PPCS, SBDSP1, CTDSPL2,
FAM120A, PATJ, ORAI3, C1S, ZNF611, VEZT, MIR4526, NEGR1, LY6K, ALKBH8, C9orf163, KCTD9, LOC81691, NUDT12, PGGHG, ABLIM2, SUGT1P1, LETMD1, SOWAHC, ZNF668, THAP4, POLD3, SAMD9L, NR1H3, CAMK2N2,
PRELID3A, DBNDD1, LIN7C, HYCC1, SOX30, GET1, TPTEP1, ALKBH3, EFCAB12, SYP, PHF7, PIGA, MNS1, MIR31HG, MYLK-AS1, STX2, SPIN3, SEMA3G, FAM181B, SMG8, ZNF706, ADAM32, CAMTA1, SRFBP1, PLCXD1,
NEBL, NMI, TWNK, HDAC6, RIMS1, ZFP1, RGN, MED31, CFTR, COG8, ANKRD40, BRAP, TARS2, TMEM87B, IDNK, CANX, CHMP5, PACC1, GTF3C6, MTUS1, DOCK9, INSM1, FEZF2, E2F1, KCTD14,
DNAL4, PPM1F, SOWAHD, TUFM, INO80, PAXX, ABRAXAS1, RPUSD3, SKIL, DTNB, RARB, IFNLR1, LOC339803, PMVK, PDE8B, FOXO3, DTX3, NARF, COBL, TIRAP, TMEM106B, ZNF568, CCDC167, PGGT1B, NKAIN3,
SBDS, OVCA2, PHOSPHO2-KLHL23, LOC339529, SLC35E2B, TTC1, HAR1B, TATDN1, ACAD8, ATOSB, ZNF202, ANO3, FAR1, TMEM35B, RALYL, CXCL6, RIGI, TEN1, DBI, TUBD1, LSM14B, MRPL48, EIF3I, SCUBE2, PDCD2L,
BIK, LRRC23, MX1, CCT5, MIXL1, ARL3, KNL1, UGGT2, SLC2A4RG, NWD2, RFWD3, CIAPIN1, DNAAF3, POLR2I, USP48, UFL1, YAE1, ANO4, ARHGEF39, MIR3150B, MEAK7, TLX1, TSACC, CNOT9, CCL11,
CDCA2, MPND, FAM117B, HEBP1, MTG2, SUPT3H, RPAIN, HES5, SLC7A11, ASB13, PLS1, TXNRD1, LRRC8C, LIMA1, CPOX, TRIM17, LOC100131655, HNRNPH2, KIF2A, ARHGEF10L, SNAP23, ARAP1, CACTIN, CFAP206, EPM2A
